Organism: Dictyostelium discoideum
Source: Gene Ontology annotations
Aspect: biological process
Evidence codes: IBA biological aspect of ancestor; IMP mutant phenotype; TAS traceable author statement

Genes annotated directly (5):
- dagA (PH domain-containing protein): acts upstream of or within, IMP PMID:15668169
- DDB_G0276117 (hypothetical protein): involved in, IBA
- hspc300 (component of SCAR regulatory complex): acts upstream of or within, TAS PMID:15506982; IMP PMID:19228419 | involved in, IBA
- napA (component of SCAR regulatory complex): acts upstream of or within, TAS PMID:15506982
- scrA (hypothetical protein): involved in, IMP PMID:17314411; IMP PMID:9732292

Further genes annotated to more specific terms (61):
abpE-1, abpE-2, acpA, acpB, arcE, cnrN, coaA, corB, DDB_G0268038, DDB_G0270132, DDB_G0270134, DDB_G0271812, DDB_G0272811, DDB_G0276221, DDB_G0277615, DDB_G0283827, DDB_G0283837, DDB_G0287875, DDB_G0288147, DDB_G0288529, DDB_G0290593, DDB_G0295683, dlpA, elmoA, fam49,
forG, forH, gapA, gefA, gnrA, gnrB, gnrC, gpbA, grlL, gxcM, lrrA, lst8, mhcA, nfaA, ngap, nhe1, pdeD, pirA, proA, proB, proC, rac1A, rac1B, racC, racE,
racH, rapA, rapgap1, sevA, tsuA, twfA, vilA, vilB, vilC, vilD, wasA

GO term: regulation of actin polymerization or depolymerization
Any process that modulates the frequency, rate or extent of the assembly or disassembly of actin filaments by the addition or removal of actin monomers from a filament.
Identifier: GO:0008064
Parent terms: is a regulation of actin filament length; is a regulation of actin filament organization
Regulates: regulates actin polymerization or depolymerization
Child terms with annotated genes: regulation of actin filament polymerization (60); regulation of actin filament depolymerization (18)
